# Rectal_Kalady10_36genes

Organism: Homo sapiens
Source: GeneSigDB
Tissue: Rectal
Study organism: Human
Platform: Illumina HumanWG 6 V1
Source paper: PMID 20670856, Table21

Table 2. Genes Included in the 36-Gene Predictive Signature

Genes (30):
CA9, CEACAM7, CLEC4D, COL11A1, COMP, DAZ4, DEFB1, HLA-DRA, HLA-DRB4, HOXB8, HTR4, IGF2, KRT17, MAPK12, MCOLN2, MMP11, MS4A12, NTM, NXPE4, PIGR, REEP1, SALL4, SELENBP1, SERPINB5, SLC26A3,
SLC39A2, SPOCK1, STMN3, TCN1, TNFRSF11B
